# cytoplasm (GO:0005737)

Organism: Rattus norvegicus
Source: miEAA, GO Annotations indirect mature

microRNAs (138):
- rno-let-7a-5p
- rno-let-7b-5p
- rno-let-7c-5p
- rno-let-7d-3p
- rno-let-7d-5p
- rno-let-7e-5p
- rno-let-7i-5p
- rno-miR-1-3p
- rno-miR-100-5p
- rno-miR-101a-3p
- rno-miR-101b-3p
- rno-miR-103-3p
- rno-miR-106b-5p
- rno-miR-107-3p
- rno-miR-10b-5p
- rno-miR-122-5p
- rno-miR-124-3p
- rno-miR-125a-3p
- rno-miR-125a-5p
- rno-miR-126a-3p
- rno-miR-126a-5p
- rno-miR-128-3p
- rno-miR-129-5p
- rno-miR-132-3p
- rno-miR-132-5p
- rno-miR-133a-3p
- rno-miR-133a-5p
- rno-miR-133b-3p
- rno-miR-133b-5p
- rno-miR-134-5p
- rno-miR-135a-5p
- rno-miR-138-5p
- rno-miR-139-5p
- rno-miR-140-3p
- rno-miR-140-5p
- rno-miR-141-3p
- rno-miR-142-5p
- rno-miR-143-3p
- rno-miR-144-3p
- rno-miR-145-5p
- rno-miR-146a-5p
- rno-miR-146b-5p
- rno-miR-150-5p
- rno-miR-151-5p
- rno-miR-15b-5p
- rno-miR-16-5p
- rno-miR-17-5p
- rno-miR-181a-5p
- rno-miR-181c-5p
- rno-miR-181d-3p
- rno-miR-182
- rno-miR-185-5p
- rno-miR-187-3p
- rno-miR-18a-5p
- rno-miR-190a-5p
- rno-miR-192-5p
- rno-miR-193b-3p
- rno-miR-195-5p
- rno-miR-199a-5p
- rno-miR-19b-3p
- rno-miR-200a-3p
- rno-miR-200a-5p
- rno-miR-200b-5p
- rno-miR-200c-5p
- rno-miR-203a-3p
- rno-miR-206-3p
- rno-miR-20a-5p
- rno-miR-21-3p
- rno-miR-21-5p
- rno-miR-210-5p
- rno-miR-212-3p
- rno-miR-214-3p
- rno-miR-216a-5p
- rno-miR-218a-5p
- rno-miR-221-3p
- rno-miR-222-3p
- rno-miR-223-3p
- rno-miR-23a-3p
- rno-miR-23b-5p
- rno-miR-24-3p
- rno-miR-26a-5p
- rno-miR-26b-5p
- rno-miR-27a-3p
- rno-miR-27a-5p
- rno-miR-27b-3p
- rno-miR-290
- rno-miR-293-5p
- rno-miR-29a-3p
- rno-miR-29b-3p
- rno-miR-29c-3p
- rno-miR-301a-3p
- rno-miR-30a-3p
- rno-miR-30a-5p
- rno-miR-30b-5p
- rno-miR-30c-1-3p
- rno-miR-30c-5p
- rno-miR-30e-5p
- rno-miR-320-3p
- rno-miR-322-5p
- rno-miR-331-3p
- rno-miR-338-3p
- rno-miR-344b-1-3p
- rno-miR-34a-3p
- rno-miR-34a-5p
- rno-miR-34c-5p
- rno-miR-350
- rno-miR-351-3p
- rno-miR-351-5p
- rno-miR-375-3p
- rno-miR-376b-5p
- rno-miR-378a-3p
- rno-miR-378a-5p
- rno-miR-382-5p
- rno-miR-383-5p
- rno-miR-384-5p
- rno-miR-423-3p
- rno-miR-433-3p
- rno-miR-434-3p
- rno-miR-450a-5p
- rno-miR-451-5p
- rno-miR-455-5p
- rno-miR-494-3p
- rno-miR-499-5p
- rno-miR-500-3p
- rno-miR-503-5p
- rno-miR-542-3p
- rno-miR-543-5p
- rno-miR-672-5p
- rno-miR-676
- rno-miR-7a-5p
- rno-miR-7b
- rno-miR-92a-3p
- rno-miR-93-5p
- rno-miR-96-5p
- rno-miR-98-5p
- rno-miR-99a-5p
- rno-miR-99b-5p
- rno-miR-9a-5p
